Organism: Homo sapiens
Source: Gene Ontology annotations
Aspect: biological process
Evidence codes: IBA biological aspect of ancestor; IEA electronic annotation; IMP mutant phenotype

Genes annotated directly (2):
- HERPUD1 (homocysteine inducible ER protein with ubiquitin like domain 1): involved in, IBA; IEA
- USP19 (ubiquitin specific peptidase 19): involved in, IMP (has input ABCB11) PMID:25088257

Further genes annotated to more specific terms (24):
AQP11, ATXN3, ATXN3L, BAG6, BCAP31, CAV1, NFE2L2, RNF185, RNFT1, RNFT2, SGTA, SIK2, STUB1, SVIP, TMEM259, TMX1, UBQLN1, UBQLN2, UBXN1, UBXN2A, USP13, USP14, USP25, XBP1

GO term: regulation of ERAD pathway
Any process that modulates the frequency, rate or extent of ERAD pathway.
Identifier: GO:1904292
Synonyms: regulation of endoplasmic reticulum-associated degradation
Parent terms: is a regulation of proteasomal protein catabolic process; is a regulation of response to endoplasmic reticulum stress
Regulates: regulates ERAD pathway
Child terms with annotated genes: negative regulation of ERAD pathway (7); positive regulation of ERAD pathway (19)
